# regulation of synaptic transmission, glycinergic

Organism: Danio rerio
Source: ZFIN single-gene phenotypes, by affected structure or process
Aspect: biological process

Any process that modulates the frequency, rate or extent of glycinergic synaptic transmission. Glycinergic synaptic transmission is the process of communication from a neuron to another neuron across a synapse using the neurotransmitter glycine.

Genes whose perturbation gives this phenotype (1):
- slc6a9 (solute carrier family 6 member 9): (process quality) slc6a9<te301/te301> ZDB-PUB-080826-34

Identifier: GO:0060092
Parent terms: is a modulation of chemical synaptic transmission
Regulates: regulates synaptic transmission, glycinergic
